# RIMACALIB

Organism: Homo sapiens
Source: Probes & Drugs

Targets (4):
- CAMK2A (calcium/calmodulin dependent protein kinase II alpha): modulator
- CAMK2B (calcium/calmodulin dependent protein kinase II beta): modulator
- CAMK2D (calcium/calmodulin dependent protein kinase II delta): modulator
- CAMK2G (calcium/calmodulin dependent protein kinase II gamma): modulator
